ZKSCAN3 (Homo sapiens): relations recorded in curated interaction databases

ZKSCAN3 interacts with CUL3 (BioGRID) [PMID 35563538]; EIF2S3 (IntAct) [PMID 32814053]; FEV (IntAct/BioGRID) [PMID 35140242]; FKBP1A (IntAct) [PMID 32814053]; GFAP (IntAct) [PMID 32814053]; GOLGA6L9 (IntAct/BioGRID) [PMID 32296183]; GRB2 (IntAct) [PMID 17474147]; HNF4A (IntAct/BioGRID) [PMID 35140242]; HSPA2 (IntAct) [PMID 32814053]; HTT (IntAct) [PMID 32814053]; IHO1 (IntAct/BioGRID) [PMID 32296183]; JPH3 (IntAct) [PMID 32814053]; KLF16 (IntAct/BioGRID) [PMID 35140242]; LMNA (IntAct/BioGRID) [PMID 29568061]; LZTS2 (IntAct/BioGRID) [PMID 25416956]; MDM4 (IntAct/BioGRID) [PMID 32296183]; MEOX2 (BioGRID) [PMID 32296183]; PDE4DIP (IntAct/BioGRID) [PMID 32296183]; PGBD1 (IntAct/BioGRID) [PMID 28514442, 33961781]; SARS1 (IntAct) [PMID 32814053]; SCAND1 (IntAct/BioGRID) [PMID 32296183]; STK38L (IntAct) [PMID 30108113]; TRAF2 (IntAct/BioGRID) [PMID 32296183]; TYW3 (IntAct/BioGRID) [PMID 28514442, 33961781]; ZKSCAN4 (IntAct/BioGRID) [PMID 28514442, 33961781].
ZKSCAN3 interacts with ZKSCAN8 (BioGRID) [PMID 33961781]; ZNF174 (BioGRID) [PMID 33961781]; ZNF232 (IntAct/BioGRID) [PMID 28514442, 33961781]; ZNF24 (IntAct/BioGRID) [PMID 28514442, 33961781]; ZNF396 (IntAct/BioGRID) [PMID 26186194, 28514442, 33961781]; ZNF397 (IntAct/BioGRID) [PMID 26186194, 28514442, 33961781]; ZNF444 (IntAct/BioGRID) [PMID 26186194, 28514442, 33961781]; ZNF483 (IntAct/BioGRID) [PMID 28514442, 33961781]; ZSCAN20 (IntAct/BioGRID) [PMID 26186194, 28514442, 33961781]; ZSCAN23 (BioGRID) [PMID 33961781]; ZSCAN32 (IntAct/BioGRID) [PMID 26186194, 28514442, 33961781].